# RNFT1

Organism: Homo sapiens
Source: miEAA, miRTarBase mature

microRNAs (23):
- hsa-let-7a-5p
- hsa-let-7b-5p
- hsa-let-7c-5p
- hsa-let-7d-5p
- hsa-let-7e-5p
- hsa-let-7f-5p
- hsa-let-7g-5p
- hsa-let-7i-5p
- hsa-miR-124-3p
- hsa-miR-192-5p
- hsa-miR-202-3p
- hsa-miR-215-5p
- hsa-miR-3927-3p
- hsa-miR-4451
- hsa-miR-4458
- hsa-miR-4500
- hsa-miR-4517
- hsa-miR-5583-3p
- hsa-miR-561-3p
- hsa-miR-6831-5p
- hsa-miR-6858-3p
- hsa-miR-889-3p
- hsa-miR-98-5p
